intracellular receptor signaling pathway (GO:0030522)
Mus musculus, miEAA, GO Annotations indirect mature

microRNAs (20):
- mmu-let-7b-5p
- mmu-miR-106a-5p
- mmu-miR-106b-5p
- mmu-miR-124-3p
- mmu-miR-125a-5p
- mmu-miR-125b-5p
- mmu-miR-155-5p
- mmu-miR-17-5p
- mmu-miR-181a-5p
- mmu-miR-200a-3p
- mmu-miR-200b-3p
- mmu-miR-200c-3p
- mmu-miR-20a-5p
- mmu-miR-223-3p
- mmu-miR-376b-3p
- mmu-miR-429-3p
- mmu-miR-503-5p
- mmu-miR-7b-5p
- mmu-miR-9-5p
- mmu-miR-93-5p
